Organism: Mus musculus
Source: Alliance of Genome Resources curated wild-type expression (part 5 of 6)
Aspect: anatomical structure

Genes expressed here, continued:
- Upk3a: (TS27, RNA in situ); (TS22, RT-PCR) PMID:19494835; 6 more
- Ak5: (TS22, RNA in situ) PMID:14681479
- Casp12: (TS28, RT-PCR)
- Rnf121: (TS23, RNA in situ); (TS28, knock-in reporter) PMID:24194600
- Adora2a: (TS28, RT-PCR)
- Tox4: (TS23, RNA in situ); (TS28, knock-in reporter) PMID:24194600
- Mtpn: (TS22, RNA in situ) PMID:14681479
- Sin3a: (TS23, RNA in situ)
- Zfp687: (TS23, RNA in situ)
- Pld3 (phospholipase D family member 3): (TS22, RNA in situ) PMID:14681479
- Trip13 (thyroid hormone receptor interactor 13): (TS28, knock-in reporter) PMID:24194600
- Tnfrsf11a: (TS23, RNA in situ)
- Mxd3: (TS23, RNA in situ)
- Memo1: (TS22, RNA in situ) PMID:12466854
- Olr1: (TS28, RT-PCR) PMID:18474940
- Zfp536: (TS23, RNA in situ); (TS23, RNA in situ) PMID:21267068; 1 more
- 1700012B09Rik: (TS26, RT-PCR) PMID:28666954; (TS28, RT-PCR) PMID:27914912; 1 more
- Ltbp1 (latent transforming growth factor beta binding protein 1): (TS23, RNA in situ)
- Scg3: (TS23, RNA in situ) PMID:21267068; (TS28, RT-PCR)
- Rnf168: (TS23, RNA in situ)
- Brinp1: (TS26, RT-PCR) PMID:19303107
- Adgrg1: (TS23, RNA in situ) PMID:21267068
- Prdx2: (TS28, RT-PCR)
- Cbfa2t2: (TS23, RNA in situ)
- Smarca5: (TS23, RNA in situ)
- Uhrf2: (TS23, RNA in situ)
- Mvk: (TS22, RNA in situ) PMID:14681479
- Bace2: (TS22, RNA in situ) PMID:12466854; (TS22, RNA in situ) PMID:14681479
- Nkx6-2: (TS23, RNA in situ)
- Ntf3: (TS22, RNA in situ) PMID:14681479
- Btg2: (TS28, knock-in reporter) PMID:24194600
- Smad1: (TS22, RNA in situ) PMID:14681479
- Ap2b1: (TS22, RNA in situ) PMID:14681479
- Fam20c: (TS28, knock-in reporter) PMID:24194600
- Cryzl1: (TS22, RNA in situ) PMID:14681479
- Nrxn3: (TS23, RNA in situ) PMID:21267068
- Psmc3: (TS22, RNA in situ) PMID:14681479
- Grb2: (TS28, RT-PCR)
- Med14: (TS23, RNA in situ)
- Pbx3: (TS23, RNA in situ)
- Rpp25: (TS22, RNA in situ) PMID:14681479
- Gstt1 (glutathione S-transferase, theta 1): (TS22, RNA in situ) PMID:14681479
- Cnot9: (TS28, western) PMID:21741365
- Creb3: (TS23, RNA in situ)
- Dvl2: (TS28, RT-PCR)
- Ogn: (TS28, knock-in reporter) PMID:24194600
- Cse1l: (TS23, RNA in situ)
- Klhl21: (TS23, RNA in situ)
- Mrps18c: (TS28, knock-in reporter) PMID:24194600
- Hivep3: (TS23, RNA in situ)
- Ifi35: (TS23, RNA in situ) PMID:21267068
- Atp5mg: (TS22, RNA in situ) PMID:14681479
- Upk3bl: (TS27, RNA in situ); (TS23, RNA in situ)
- Yeats4: (TS26, RT-PCR) PMID:19494835; (TS24, RT-PCR) PMID:19494835; 1 more
- Mkrn2: (TS23, RNA in situ)
- Cd34: (TS22, immunohistochemistry) PMID:26540309; (TS28, RT-PCR) PMID:26540309; 1 more
- Atoh7: (TS23, RNA in situ)
- Sdhb (succinate dehydrogenase complex, subunit B, iron sulfur (Ip)): (TS28, knock-in reporter) PMID:24194600; (TS22, RNA in situ) PMID:14681479
- Grina: (TS23, RNA in situ)
- Zfp809: (TS23, RNA in situ)
- Trak2: (TS23, RNA in situ)
- Ltbr: (TS28, RT-PCR)
- Epha4: (TS22, RNA in situ) PMID:14681479
- B3gnt3: (TS28, RT-PCR)
- Ptpn4: (TS28, RT-PCR) PMID:19107198
- Dnmt3b: (TS22, RNA in situ) PMID:14681479
- Kcnma1: (TS28, RT-PCR)
- Atp6v0a4: (TS28, knock-in reporter) PMID:24194600
- Ret: (TS22, RNA in situ); (TS28, RT-PCR)
- Cox8a: (TS22, RNA in situ) PMID:14681479
- Lum: (TS28, knock-in reporter) PMID:24194600; (TS23, RNA in situ) PMID:21267068
- Porcn: (TS23, RNA in situ)
- F13a1: (TS28, knock-in reporter) PMID:24194600
- Adcy6 (adenylate cyclase 6): (TS28, knock-in reporter) PMID:24194600
- Qrich1 (glutamine-rich 1): (TS23, RNA in situ)
- Cdc73: (TS28, RT-PCR) PMID:18212049
- Sesn1 (sestrin 1): (TS28, knock-in reporter) PMID:24194600
- S1pr4: (TS28, RT-PCR)
- Thap3: (TS23, RNA in situ)
- Parp16: (TS28, knock-in reporter) PMID:24194600
- Ubtf: (TS23, RNA in situ)
- Ccng1: (TS28, RT-PCR)
- Ak4: (TS22, RNA in situ) PMID:14681479
- Hinfp: (TS23, RNA in situ)
- Rilpl2: (TS28, knock-in reporter) PMID:24194600
- Tspan12: (TS27, RNA in situ); (TS23, RNA in situ)
- Rexo4: (TS28, knock-in reporter) PMID:24194600
- Skint5: (TS28, RT-PCR) PMID:18408721
- Brap: (TS23, RNA in situ)
- Piwil2: (TS23, RNA in situ)
- Stk26: (TS22, RNA in situ) PMID:14681479
- Cdc34: (TS28, knock-in reporter) PMID:24194600
- Rcor3: (TS23, RNA in situ)
- Birc3: (TS23, RNA in situ)
- Usf1: (TS23, RNA in situ)
- Myf5: (TS23, RNA in situ)
- Rhov: (TS23, RNA in situ) PMID:21267068
- Rnf32: (TS23, RNA in situ)
- Ntan1: (TS22, RNA in situ) PMID:14681479; (TS28, RT-PCR)
- Sorbs1 (sorbin and SH3 domain containing 1): (TS23, RNA in situ) PMID:21267068
- Nudt21: (TS22, RNA in situ) PMID:14681479
- Tpgs2: (TS28, knock-in reporter) PMID:24194600
- Mki67: (TS27, immunohistochemistry) PMID:34830270; (TS24, immunohistochemistry) PMID:34830270; 1 more
- Spast: (TS22, RNA in situ) PMID:14681479; (TS28, knock-in reporter) PMID:24194600
- Tacr1: (TS22, RNA in situ) PMID:14681479
- Taf4b (TATA-box binding protein associated factor 4b): (TS23, RNA in situ)
- Hnrnpdl: (TS22, RNA in situ) PMID:14681479
- Pnoc: (TS28, RT-PCR)
- Plag1: (TS23, RNA in situ)
- Gpa33: (TS28, western) PMID:10960348; (TS28, northern) PMID:10960348
- Chrac1: (TS28, knock-in reporter) PMID:24194600
- Zfp39: (TS23, RNA in situ)
- Hpse: (TS28, RT-PCR) PMID:20560210; (TS23, RT-PCR) PMID:20560210
- Lims1: (TS28, northern) PMID:12651156; (TS23, RNA in situ); 1 more
- Hoxa5: (TS23, RNA in situ)
- Nfat5: (TS25, immunohistochemistry) PMID:11934689; (TS23, RNA in situ); 1 more
- Tmprss3: (TS22, RNA in situ) PMID:12466854
- Lamtor1: (TS28, knock-in reporter) PMID:24194600
- Rnf130: (TS23, RNA in situ)
- Akap8: (TS22, RNA in situ) PMID:14681479
- Soat1: (TS22, RNA in situ) PMID:14681479
- Prkca (protein kinase C, alpha): (TS22, RNA in situ) PMID:14681479; (TS28, RT-PCR)
- Gstm2: (TS22, RNA in situ) PMID:14681479
- Ccr2: (TS28, RT-PCR)
- Gabre (gamma-aminobutyric acid (GABA) A receptor, subunit epsilon): (TS22, RNA in situ) PMID:14681479
- Gabbr1 (gamma-aminobutyric acid type B receptor subunit 1): (TS28, RT-PCR)
- Cep250: (TS28, RT-PCR)
- Trim28: (TS23, RNA in situ)
- 1700024G13Rik (RIKEN cDNA 1700024G13 gene): (TS28, RT-PCR) PMID:27914912
- Smad7: (TS23, RNA in situ)
- Scg2: (TS22, RNA in situ) PMID:14681479
- Samd9l: (TS28, knock-in reporter) PMID:24194600
- Bcs1l: (TS28, knock-in reporter) PMID:24194600
- Arcn1: (TS23, RNA in situ)
- Tnnc2: (TS23, RNA in situ); (TS27, RNA in situ)
- Prkcd: (TS28, RT-PCR)
- Trpm2: (TS22, RNA in situ) PMID:12466854
- Kif3c (kinesin family member 3C): (TS28, knock-in reporter) PMID:24194600
- Anxa5: (TS28, RT-PCR)
- Zfp503: (TS22, RNA in situ) PMID:14681479
- Inpp5e: (TS28, knock-in reporter) PMID:24194600
- Igfbp7: (TS28, RT-PCR)
- Qars1: (TS22, RNA in situ) PMID:14681479
- Plekhf2: (TS23, RNA in situ)
- Ccnb1: (TS28, RT-PCR)
- Ptpro: (TS28, RT-PCR)
- Traf2: (TS23, RNA in situ)
- Repin1: (TS23, RNA in situ)
- Sostdc1: (TS23, RNA in situ) PMID:21267068; (TS28, knock-in reporter) PMID:24194600
- Tpm1: (TS23, RNA in situ) PMID:21267068
- Osr1: (TS23, RNA in situ); (TS24, knock-in reporter) PMID:28724605; 3 more
- Raf1: (TS28, RT-PCR) PMID:12133899; (TS28, northern) PMID:1690378
- Dcun1d1 (defective in cullin neddylation 1 domain containing 1): (TS23, RNA in situ)
- Pip5k1c: (TS28, knock-in reporter) PMID:24194600
- Wwtr1: (TS23, RNA in situ)
- Atp5f1d: (TS22, RNA in situ) PMID:14681479
- Foxm1: (TS22, RNA in situ) PMID:14681479; (TS23, RNA in situ)
- Ctps1: (TS22, RNA in situ) PMID:14681479
- Tigd5: (TS23, RNA in situ)
- Pcp4l1: (TS28, knock-in reporter) PMID:24194600
- Kat2a: (TS23, RNA in situ)
- Nr0b1: (TS23, RNA in situ)
- Irf5: (TS23, RNA in situ)
- Cldn3: (TS26, RNA in situ); (TS28, RT-PCR) PMID:20844758; 1 more
- Zfp954: (TS23, RNA in situ)
- Snx27: (TS28, knock-in reporter) PMID:24194600
- Ebf4: (TS23, RNA in situ)
- Smc4: (TS22, RNA in situ) PMID:14681479
- Tmem119: (TS28, knock-in reporter) PMID:24194600
- Tnf (tumor necrosis factor): (TS28, RT-PCR)
- Nfix: (TS26, RT-PCR) PMID:19494835; (TS22, RNA in situ) PMID:14681479; 3 more
- Pcsk5: (TS28, knock-in reporter) PMID:24194600
- Hmox1: (TS22, RNA in situ) PMID:14681479
- Acad8: (TS22, RNA in situ) PMID:14681479
- Cacnb1: (TS28, RT-PCR) PMID:36627242
- Zfp324: (TS23, RNA in situ)
- Epb41: (TS28, knock-in reporter) PMID:24194600
- Kras: (TS28, RT-PCR); (TS28, RT-PCR) PMID:28117393
- Ezr: (TS28, RT-PCR); (TS22, RNA in situ) PMID:14681479
- Dnajc7: (TS28, knock-in reporter) PMID:24194600
- Slc23a3: (TS28, RT-PCR)
- Col15a1: (TS23, RNA in situ) PMID:21267068
- Sema3c: (TS22, RNA in situ) PMID:14681479
- Slx9: (TS22, RNA in situ) PMID:12466854
- Trim3: (TS23, RNA in situ)
- Dram2: (TS28, knock-in reporter) PMID:24194600
- Mdh2: (TS22, RNA in situ) PMID:14681479
- Btf3l4: (TS22, RNA in situ) PMID:14681479
- Adam12: (TS23, RNA in situ) PMID:21267068
- Ptgis (prostaglandin I2 (prostacyclin) synthase): (TS22, RNA in situ) PMID:14681479
- Foxf2: (TS23, RNA in situ) PMID:21267068; (TS22, RNA in situ) PMID:14681479
- Tbx21: (TS23, RNA in situ)
- Rnf220: (TS23, RNA in situ)
- Hoxc6: (TS28, RT-PCR)
- Ptma: (TS28, knock-in reporter) PMID:24194600
- Zfp879: (TS23, RNA in situ)
- Itsn1: (TS22, RNA in situ) PMID:14681479
- Dgcr2: (TS28, RT-PCR)
- Kcnj15: (TS22, RNA in situ) PMID:14681479
- Zfyve16: (TS23, RNA in situ)
- Cbl: (TS23, RNA in situ)
- Acvr2a: (TS28, knock-in reporter) PMID:24194600
- Calm2: (TS22, RNA in situ) PMID:14681479
- Hoxa13: (TS28, RT-PCR) PMID:10210434; (TS28, RT-PCR); 2 more
- Bach2: (TS23, RNA in situ)
- Tmeff1: (TS22, RNA in situ) PMID:14681479
- Rassf7: (TS23, RNA in situ) PMID:21267068
- Zscan21: (TS23, RNA in situ)
- Zbtb20: (TS22, RNA in situ) PMID:17953485; (TS22, RNA in situ) PMID:14681479
- Acsl5: (TS23, RNA in situ) PMID:21267068; (TS28, knock-in reporter) PMID:24194600; 1 more
- Ube2g1: (TS28, knock-in reporter) PMID:24194600
- Gli1: (TS23, RNA in situ)
- Plat: (TS28, knock-in reporter) PMID:24194600
- Nxn: (TS28, knock-in reporter) PMID:24194600
- Prkch: (TS28, knock-in reporter) PMID:24194600; (TS28, RT-PCR)
- Mrto4: (TS23, RNA in situ)
- Wnt2: (TS22, RNA in situ) PMID:14681479; (TS23, RNA in situ) PMID:21267068
- Acsm3: (TS23, RNA in situ) PMID:21267068
- Tcf7l2: (TS23, RNA in situ)
- Myl9: (TS26, western) PMID:33424621; (TS23, RNA in situ); 1 more
- Calm5: (TS24, immunohistochemistry) PMID:15922673
- Vcl: (TS28, western) PMID:12133899; (TS28, RT-PCR)
- Zfp974: (TS23, RNA in situ)
- Cnppd1: (TS28, knock-in reporter) PMID:24194600
- Slc2a1: (TS28, RT-PCR)
- Bhlhe40: (TS28, knock-in reporter) PMID:24194600; (TS23, RNA in situ)
- Ptgs1: (TS22, RNA in situ) PMID:14681479; (TS28, RT-PCR) PMID:9362331
- Abca8b: (TS28, knock-in reporter) PMID:24194600
- Zfand4: (TS23, RNA in situ)
- Gpr87: (TS28, knock-in reporter) PMID:24194600
- Calm1: (TS22, RNA in situ) PMID:14681479
- Nfatc1: (TS23, RNA in situ)
- Glt28d2: (TS27, RNA in situ); (TS23, RNA in situ)
- Rnf40 (ring finger protein 40): (TS23, RNA in situ)
- Zfp747: (TS23, RNA in situ)
- Bdh1: (TS22, RNA in situ) PMID:14681479; (TS23, RNA in situ) PMID:21267068
- Rab27b: (TS23, RNA in situ) PMID:21267068; (TS28, knock-in reporter) PMID:24194600
- Cgrrf1: (TS23, RNA in situ)
- Syt13: (TS22, RNA in situ) PMID:14681479
- Map4k3: (TS22, RNA in situ) PMID:14681479
- Hoxd4: (TS28, RT-PCR)
- Pcbd2 (pterin 4 alpha carbinolamine dehydratase/dimerization cofactor of hepatocyte nuclear factor 1 alpha (TCF1) 2): (TS23, RNA in situ)
- Casp6: (TS23, RNA in situ) PMID:21267068
- Adck2: (TS28, knock-in reporter) PMID:24194600
- Tada1: (TS28, knock-in reporter) PMID:24194600
- Zfp566: (TS23, RNA in situ)
- Nab2: (TS23, RNA in situ)
- Rasa3: (TS28, knock-in reporter) PMID:24194600
- Fth1: (TS28, knock-in reporter) PMID:24194600; (TS22, RNA in situ) PMID:14681479
- Zfp746: (TS23, RNA in situ)
- Cr1l: (TS28, knock-in reporter) PMID:24194600; (TS23, RNA in situ); 1 more
- Oxnad1: (TS23, RNA in situ)
- Elavl1: (TS28, knock-in reporter) PMID:24194600
- Zfp36: (TS28, RT-PCR)
- Glrp1: (TS28, RT-PCR)
- Atp8b2: (TS23, RNA in situ) PMID:21267068
- Sox18: (TS23, RNA in situ); (TS28, knock-in reporter) PMID:24194600
- Slc75a1: (TS28, knock-in reporter) PMID:24194600
- Adcy3: (TS28, knock-in reporter); (TS28, RT-PCR)
- Ecrg4: (TS27, RNA in situ); (TS23, RNA in situ)
- Gas6: (TS28, knock-in reporter) PMID:24194600
- Mthfd1 (methylenetetrahydrofolate dehydrogenase (NADP+ dependent), methenyltetrahydrofolate cyclohydrolase, formyltetrahydrofolate synthase): (TS22, RNA in situ) PMID:14681479
- Ints12: (TS23, RNA in situ)
- Frem2: (TS28, RT-PCR) PMID:17462874
- En2: (TS23, RNA in situ)
- Nom1: (TS23, RNA in situ) PMID:21267068
- Arid2: (TS23, RNA in situ)
- Il2rg: (TS28, RT-PCR)
- Sik1 (salt inducible kinase 1): (TS28, knock-in reporter) PMID:24194600; (TS22, RNA in situ) PMID:14681479
- Zbtb49: (TS23, RNA in situ)
- Ovol1: (TS23, RNA in situ); (TS23, RNA in situ) PMID:21267068; 1 more
- Erbb3: (TS23, RNA in situ) PMID:21267068; (TS28, RT-PCR)
- Rora: (TS28, RT-PCR)
- Adora2b: (TS28, RT-PCR); (TS28, knock-in reporter) PMID:24194600
- Zmat5: (TS23, RNA in situ)
- Tnfrsf10b: (TS23, RNA in situ)
- Araf: (TS28, northern) PMID:1690378
- Vps26b: (TS23, RNA in situ)
- Hsd3b6: (TS22, RNA in situ) PMID:14681479
- Iigp1: (TS23, RNA in situ) PMID:21267068; (TS22, RNA in situ) PMID:14681479
- Pecam1: (TS28, immunohistochemistry) PMID:23499552
- Cdh20: (TS22, RNA in situ) PMID:14681479
- Gabrq: (TS28, RT-PCR)
- Aldh18a1: (TS22, RNA in situ) PMID:14681479
- Oprk1: (TS28, RT-PCR)
- Prox2: (TS23, RNA in situ)
- Itpkb: (TS22, RNA in situ) PMID:14681479; (TS23, RNA in situ) PMID:21267068
- Nfia: (TS22, RNA in situ) PMID:14681479; (TS23, RNA in situ)
- Tusc3: (TS22, RNA in situ) PMID:14681479
- Pip5k1a: (TS22, RNA in situ) PMID:14681479
- Dnaja1: (TS28, knock-in reporter) PMID:24194600
- Oaz1: (TS28, RT-PCR)
- Fzd10: (TS28, RT-PCR); (TS22, RNA in situ) PMID:14681479
- Ccl27a (C-C motif chemokine ligand 27A): (TS23, RNA in situ)
- Calhm2 (calcium homeostasis modulator family member 2): (TS28, knock-in reporter) PMID:24194600
- Mid1ip1: (TS22, RNA in situ) PMID:15070402; (TS28, knock-in reporter) PMID:24194600
- Dgkg (diacylglycerol kinase, gamma): (TS22, RNA in situ) PMID:14681479
- Zfp773: (TS23, RNA in situ)
- Zfp692: (TS23, RNA in situ)
- Zfr: (TS23, RNA in situ)
- Rnf43: (TS23, RNA in situ)
- Oxtr: (TS28, knock-in reporter) PMID:24194600
- Sned1: (TS23, RNA in situ) PMID:21267068
- Trpc6 (transient receptor potential cation channel, subfamily C, member 6): (TS28, knock-in reporter) PMID:24194600
- Polr2h: (TS28, knock-in reporter) PMID:24194600
- Tfap2d: (TS23, RNA in situ)
- Snai2: (TS23, RNA in situ); (TS28, knock-in reporter) PMID:24194600
- Ednra: (TS28, knock-in reporter) PMID:24194600
- Otx2: (TS23, RNA in situ)
- Exoc2: (TS23, RNA in situ)
- Hoxa3: (TS28, RT-PCR); (TS23, RNA in situ)
- Csnk2a2: (TS22, RNA in situ) PMID:14681479; (TS23, RNA in situ)
- Pum2: (TS28, knock-in reporter) PMID:24194600
- Fstl1: (TS28, RT-PCR) PMID:20861081
- Pde4b: (TS22, RNA in situ) PMID:14681479
- Tmpo: (TS28, RT-PCR); (TS22, RNA in situ) PMID:14681479
- Itpripl2: (TS23, RNA in situ)
- Evi2b: (TS28, knock-in reporter) PMID:24194600
- Cenpb: (TS23, RNA in situ)
- Rabac1: (TS28, knock-in reporter) PMID:24194600
- Krt19: (TS23, RNA in situ) PMID:21267068
- R3hcc1l (R3H domain and coiled-coil containing 1 like): (TS28, knock-in reporter) PMID:24194600
- Ica1: (TS28, knock-in reporter) PMID:24194600
- St6galnac5: (TS22, RNA in situ) PMID:14681479
- Mettl22: (TS28, knock-in reporter) PMID:24194600
- Hadha: (TS22, RNA in situ) PMID:14681479
- Neurod6: (TS23, RNA in situ)
- Bdkrb1: (TS28, RT-PCR)
- Arid3b: (TS23, RNA in situ)
- Nkx2-2: (TS23, RNA in situ)
- Mir470: (TS23, RNA in situ) PMID:21267068
- Dkk4: (TS22, RNA in situ) PMID:14681479
- Dpf3: (TS23, RNA in situ)
- Tmem70 (transmembrane protein 70): (TS23, RNA in situ) PMID:21267068
- Trim9: (TS23, RNA in situ)
- Atp1b1: (TS23, RNA in situ); (TS22, RNA in situ) PMID:14681479
- Taf5l: (TS23, RNA in situ)
- Phlda2: (TS26, RT-PCR) PMID:19303107
- Barx2: (TS28, northern) PMID:11278942; (TS23, RNA in situ); 1 more
- Firre (functional intergenic repeating RNA element): (TS23, RNA in situ) PMID:21267068
- Gstp1: (TS22, RNA in situ) PMID:14681479
- Atp2b1 (ATPase, Ca++ transporting, plasma membrane 1): (TS28, knock-in reporter) PMID:24194600; (TS26, RNA in situ) PMID:10434059
- Mpzl1 (myelin protein zero-like 1): (TS28, knock-in reporter) PMID:24194600
- Cacng3: (TS28, RT-PCR); (TS28, knock-in reporter)
- Atp6v0d1: (TS28, RT-PCR)
- Tfcp2: (TS23, RNA in situ)
- Aars1: (TS22, RNA in situ) PMID:14681479
- Gpr83: (TS28, RT-PCR)
- Cers5: (TS28, knock-in reporter) PMID:24194600; (TS23, RNA in situ)
- Mea1: (TS28, RT-PCR)
- Anp32a: (TS22, RNA in situ) PMID:14681479
- Aldh7a1 (aldehyde dehydrogenase family 7, member A1): (TS22, RNA in situ) PMID:14681479
- Ly6e: (TS28, RT-PCR) PMID:28679758
- Pccb (propionyl Coenzyme A carboxylase, beta polypeptide): (TS28, knock-in reporter) PMID:24194600
- Zim3: (TS23, RNA in situ)
- Slc7a8: (TS28, RT-PCR)
- Mef2c: (TS23, RNA in situ); (TS22, RNA in situ) PMID:14681479
- Col13a1: (TS23, RNA in situ) PMID:21267068
- Gjb3: (TS28, knock-in reporter) PMID:24194600
- Zfp606: (TS23, RNA in situ)
- Zfx: (TS23, RNA in situ)
- Adsl: (TS22, RNA in situ) PMID:14681479
- Mcm7: (TS28, RT-PCR); (TS22, RNA in situ) PMID:14681479
- Taldo1: (TS22, RNA in situ) PMID:14681479
- B4galt3: (TS22, RNA in situ) PMID:14681479
- Lars1: (TS22, RNA in situ) PMID:14681479
- Slc9a6: (TS28, RT-PCR); (TS28, knock-in reporter)
- Kcnab2: (TS28, RT-PCR)
- Kif20a: (TS28, knock-in reporter) PMID:24194600
- Map4k1: (TS23, RNA in situ)
- Krit1: (TS28, knock-in reporter) PMID:24194600
- Slc38a10: (TS22, RNA in situ) PMID:14681479
- H2-DMb1: (TS28, RT-PCR)
- Myorg: (TS28, knock-in reporter) PMID:24194600
- Cds1: (TS22, RNA in situ) PMID:14681479; (TS23, RNA in situ) PMID:21267068
- Actg1: (TS28, knock-in reporter) PMID:24194600
- Prune1 (prune exopolyphosphatase): (TS28, knock-in reporter) PMID:24194600
- Nfatc3: (TS28, knock-in reporter) PMID:24194600
- Eaf2: (TS23, RNA in situ) PMID:14517999
- Eno2: (TS28, RT-PCR); (TS22, RNA in situ) PMID:14681479
- Mast3: (TS28, knock-in reporter) PMID:24194600
- Sucla2: (TS22, RNA in situ) PMID:14681479
- Pdxk: (TS22, RNA in situ) PMID:14681479
- Ndrg3: (TS23, RNA in situ)
- Trp63: (TS24, immunohistochemistry) PMID:39798644; (TS23, immunohistochemistry)
- Mir486: (TS28, northern) PMID:20142475
- Rbpms2: (TS28, RT-PCR) PMID:40602408
- Gucy1b1: (TS23, RNA in situ) PMID:21267068; (TS22, RNA in situ) PMID:14681479
- Bzw2 (basic leucine zipper and W2 domains 2): (TS28, knock-in reporter) PMID:24194600
- Psmg1: (TS22, RNA in situ) PMID:12466854
- Rbak: (TS23, RNA in situ)
- Slc6a9: (TS28, RT-PCR); (TS28, knock-in reporter)
- Ggnbp2: (TS23, RNA in situ)
- Kap: (TS28, RT-PCR)
- Hoxb5 (homeobox B5): (TS23, RNA in situ); (TS28, RT-PCR)
- Ndufv1: (TS28, knock-in reporter) PMID:24194600
- Chst15: (TS22, RNA in situ) PMID:14681479; (TS23, RNA in situ) PMID:21267068
- Gjc1: (TS28, knock-in reporter) PMID:24194600
- Rnf31: (TS28, knock-in reporter) PMID:24194600
- Dcun1d3 (defective in cullin neddylation 1 domain containing 3): (TS23, RNA in situ)
- Zfp385a: (TS23, RNA in situ)
- Trim35: (TS23, RNA in situ)
- Ednrb: (TS23, RNA in situ) PMID:21267068
- C3ar1: (TS28, knock-in reporter) PMID:24194600
- Txnip: (TS22, RNA in situ) PMID:14681479
- Axin2: (TS22, RNA in situ)
- Rasa1: (TS28, knock-in reporter) PMID:24194600
- Prrx2: (TS22, RNA in situ) PMID:14681479; (TS23, RNA in situ)
- Hbb-bh2: (TS28, knock-in reporter) PMID:24194600
- Rcan1: (TS22, RNA in situ) PMID:14681479
- Trim32: (TS23, RNA in situ)
- Gtf2h2: (TS23, RNA in situ)
- Zbtb4: (TS28, knock-in reporter) PMID:24194600
- Sdf4: (TS28, RT-PCR)
- Fhl5: (TS23, RNA in situ)
- Zranb1: (TS23, RNA in situ)
- Vwa1: (TS28, knock-in reporter) PMID:24194600
- Ube2o: (TS28, knock-in reporter) PMID:24194600
- Traf4: (TS22, RNA in situ) PMID:14681479
- Ctnnb1: (TS22, RNA in situ) PMID:14681479; (TS28, RT-PCR)
- Dstn: (TS23, RNA in situ) PMID:21267068
- Pias4 (protein inhibitor of activated STAT 4): (TS23, RNA in situ)
- Skint6 (selection and upkeep of intraepithelial T cells 6): (TS28, RT-PCR) PMID:18408721
- P3h4: (TS22, RNA in situ) PMID:14681479; (TS27, western) PMID:23959653
- Gabra4: (TS28, RT-PCR)
- Plin4: (TS28, knock-in reporter) PMID:24194600
- Zfp112: (TS23, RNA in situ)
- Brd3: (TS23, RNA in situ)
- Foxp3: (TS23, RNA in situ)
- Man1a2: (TS22, RNA in situ) PMID:14681479
- Pde9a: (TS22, RNA in situ) PMID:14681479; (TS23, RNA in situ) PMID:21267068
- Fgfr3: (TS22, RNA in situ) PMID:14681479
- Skint8: (TS28, RT-PCR) PMID:18408721
- Map2k3: (TS22, RNA in situ) PMID:14681479
- Stom: (TS23, RNA in situ) PMID:21267068
- Ccndbp1: (TS28, RT-PCR)
- Fads1: (TS28, knock-in reporter) PMID:24194600
- Spint2: (TS28, RT-PCR) PMID:20152175; (TS23, RNA in situ) PMID:21267068
- Trem1: (TS23, RNA in situ)
- Clip4: (TS23, RNA in situ) PMID:21267068
- Apobec3: (TS22, RNA in situ) PMID:14681479
- Csf1 (colony stimulating factor 1 (macrophage)): (TS28, RT-PCR) PMID:20504948
- Lama4: (TS28, knock-in reporter) PMID:24194600
- Nos2: (TS28, RT-PCR)
- Serpinb5: (TS28, knock-in reporter) PMID:24194600; (TS23, RNA in situ) PMID:21267068; 1 more
- Pole4: (TS23, RNA in situ)
- Nfe2l2: (TS23, RNA in situ); (TS22, RNA in situ) PMID:14681479
- Msrb3: (TS23, RNA in situ) PMID:21267068
- Wnt9a: (TS22, RNA in situ) PMID:14681479
- Zfp593: (TS23, RNA in situ)
- Cirsr: (TS23, RNA in situ)
- Rbp4: (TS28, knock-in reporter) PMID:24194600
- Ntaq1: (TS28, knock-in reporter) PMID:24194600
- Polr1d: (TS22, RNA in situ) PMID:14681479
- Pcdh10: (TS23, RNA in situ) PMID:21267068
- Ksr1: (TS28, RT-PCR) PMID:12133899; (TS28, western) PMID:12133899
- Nin: (TS28, knock-in reporter) PMID:24194600
- AI593442: (TS22, RNA in situ) PMID:14681479
- Dazap1: (TS22, RNA in situ) PMID:14681479
- Snapc4 (small nuclear RNA activating complex, polypeptide 4): (TS23, RNA in situ)
- Rassf10 (Ras association (RalGDS/AF-6) domain family (N-terminal) member 10): (TS27, RT-PCR) PMID:32047266; (TS23, RT-PCR) PMID:32047266; 1 more
- Rrm2: (TS22, RNA in situ) PMID:14681479
- Arsa: (TS23, RNA in situ)
- Etv2: (TS23, RNA in situ)
- Arf3: (TS22, RNA in situ) PMID:14681479
- Dr1: (TS23, RNA in situ)
- Ahctf1: (TS23, RNA in situ)
- Enpp4: (TS23, RNA in situ) PMID:21267068
- Rel: (TS23, RNA in situ)
- Hoxc4 (homeobox C4): (TS23, RNA in situ)
- Bcl11a: (TS23, RNA in situ)
- Pde1a: (TS22, RNA in situ) PMID:14681479
- Eci2: (TS28, knock-in reporter) PMID:24194600
- Pou3f2: (TS23, RNA in situ)
- Pygo2: (TS28, knock-in reporter) PMID:24194600
- Pml: (TS28, RT-PCR)
- Mrpl58: (TS28, knock-in reporter) PMID:24194600
- Fnbp1: (TS23, RNA in situ) PMID:21267068
- Micos13: (TS28, knock-in reporter) PMID:24194600
- Usp10: (TS28, RT-PCR)
- Vopp1: (TS28, knock-in reporter) PMID:24194600
- Trim27: (TS23, RNA in situ)
- Ifnar1: (TS22, RNA in situ) PMID:12466854; (TS22, RNA in situ) PMID:14681479
- Chaf1b: (TS22, RNA in situ) PMID:14681479; (TS22, RNA in situ) PMID:12466854
- F8 (coagulation factor VIII): (TS28, RT-PCR)
- Pcgf3: (TS23, RNA in situ)
- Tmed10: (TS28, knock-in reporter) PMID:24194600
- Hspa4l (heat shock protein 4 like): (TS28, RT-PCR)
- Mars1: (TS22, RNA in situ) PMID:14681479
- Map3k4: (TS23, RNA in situ)
- Csnk2a1: (TS28, RT-PCR); (TS23, RNA in situ) PMID:8184654
- Nabp2 (nucleic acid binding protein 2): (TS28, knock-in reporter) PMID:24194600
- Prim1: (TS22, RNA in situ) PMID:14681479
- Mzf1: (TS23, RNA in situ)
- Zdhhc1: (TS23, RNA in situ)
- Foxp2 (forkhead box P2): (TS23, RNA in situ); (TS23, RNA in situ) PMID:21267068
- Zfp639: (TS23, RNA in situ)
- Bbox1: (TS28, knock-in reporter) PMID:24194600
- Arap1: (TS28, knock-in reporter) PMID:24194600; (TS23, RNA in situ) PMID:21267068
- Dlx5: (TS23, RNA in situ)
- Myh11: (TS28, RNA in situ); (TS23, western) PMID:29932067; 13 more
- Mynn: (TS23, RNA in situ)
- Lpcat4: (TS22, RNA in situ) PMID:14681479
- Vezt: (TS28, knock-in reporter) PMID:24194600
- Calcb: (TS22, RNA in situ) PMID:14681479
- Ncmap: (TS23, RNA in situ) PMID:21267068
- Trim39: (TS23, RNA in situ)
- Mta3: (TS23, RNA in situ)
- Cyp26a1: (TS25, RNA in situ) PMID:18393306; (TS22, RNA in situ) PMID:14681479; 3 more
- Cnot10: (TS28, western) PMID:21741365
- Rufy3: (TS28, knock-in reporter) PMID:24194600
- Ipp: (TS28, knock-in reporter) PMID:24194600
- Pskh1: (TS28, knock-in reporter) PMID:24194600
- Krt4: (TS24, immunohistochemistry) PMID:39798644; (TS25, immunohistochemistry) PMID:39798644
- Agtrap: (TS28, RT-PCR) PMID:27914912
- Atp5f1c: (TS22, RNA in situ) PMID:14681479
- Ctdsp1: (TS23, RNA in situ)
- Myh9: (TS26, western) PMID:29932067; (TS26, western) PMID:33424621; 3 more
- Ddah2: (TS22, RNA in situ) PMID:14681479
- Cdh11: (TS22, RNA in situ) PMID:14681479
- Gucy1a1: (TS22, RNA in situ) PMID:14681479
- Degs1 (delta 4-desaturase, sphingolipid 1): (TS22, RNA in situ) PMID:14681479
- Gcdh: (TS28, RT-PCR)
- Marchf3: (TS28, knock-in reporter) PMID:24194600
- Krt20: (TS24, immunohistochemistry) PMID:16973199; (TS26, immunohistochemistry) PMID:16973199; 1 more
- Mfap5: (TS23, RNA in situ) PMID:21267068
- Dmrta1 (doublesex and mab-3 related transcription factor like family A1): (TS23, RNA in situ); (TS22, RT-PCR) PMID:12609607
- Brpf3: (TS24, knock-in reporter) PMID:26677226
- Iars1: (TS22, RNA in situ) PMID:14681479
- Gfod1: (TS28, knock-in reporter) PMID:24194600
- Mid1: (TS23, RNA in situ)
- Ager: (TS28, RT-PCR)
- Ovol2: (TS23, RNA in situ)
- Xiap (X-linked inhibitor of apoptosis): (TS28, RT-PCR)
- Dach1: (TS23, RNA in situ) PMID:21267068
- Thap4: (TS23, RNA in situ)
- Vsx2: (TS23, RNA in situ)
- Sox8: (TS28, RT-PCR)
- Nr2e1: (TS23, RNA in situ)
- Hspa5: (TS28, knock-in reporter) PMID:24194600; (TS28, RT-PCR)
- Mpnd (MPN domain containing): (TS23, RNA in situ)
- Foxo4 (forkhead box O4): (TS23, RNA in situ)
- Phf10: (TS23, RNA in situ)
- Aptx: (TS28, knock-in reporter) PMID:24194600
- Dio2: (TS22, RNA in situ) PMID:14681479
- Cd79b: (TS28, RT-PCR)
- Sox21: (TS23, RNA in situ)
- Jade2 (jade family PHD finger 2): (TS23, RNA in situ)
- Bex1 (brain expressed X-linked 1): (TS23, RNA in situ) PMID:21267068
- Eif1b: (TS28, knock-in reporter) PMID:24194600
- Zfp94 (zinc finger protein 94): (TS23, RNA in situ)
- Foxp4 (forkhead box P4): (TS23, RNA in situ)
- Tnfaip3: (TS23, RNA in situ)
- Esrrg: (TS23, RNA in situ); (TS28, RT-PCR)
- Maoa (monoamine oxidase A): (TS22, RNA in situ) PMID:14681479
- Ca8: (TS22, RNA in situ) PMID:14681479
- Bop1: (TS23, RNA in situ)
- Hltf: (TS23, RNA in situ)
- Parva: (TS22, RNA in situ) PMID:14681479
- Ahrr: (TS23, RNA in situ)
- Erf: (TS28, knock-in reporter) PMID:24194600
- Hif1a: (TS28, RNA in situ) PMID:9545558
- Wnt16: (TS23, RNA in situ)
- Lhx4: (TS22, RNA in situ) PMID:14681479; (TS23, RNA in situ)
- Nemf: (TS28, knock-in reporter) PMID:24194600
- Dab1: (TS22, RNA in situ) PMID:14681479
- Add2: (TS23, RNA in situ) PMID:21267068
- Ngfr: (TS22, RNA in situ) PMID:14681479
- Fat2: (TS23, RNA in situ) PMID:21267068

Structure: bladder
The bladder (BL) (TS:22-TS:28) is comprised of urothelium of bladder (subdivided into layers and cell types), lamina propria of bladder (subdivided into layers), detrusor muscle of bladder and surrounded by an outer layer of bladder (subdivided into serosa of bladder or adventitia of bladder). Also includes vasculature of bladder and nerve of bladder. Derived from primitive bladder (TS:19-21). Bladder is also subdivided into regions; bladder fundus and bladder neck (subdivided into bladder trigone and ventral bladder neck). Part of the urogenital sinus and part of the urinary system.
Identifier: EMAPA:18321
Parent terms: part of urinary system; part of urogenital sinus; part of lower urinary tract
Child terms with annotated genes: urothelium of bladder (369); detrusor muscle of bladder (160); vasculature of bladder (48); lamina propria of bladder (136); nerve of bladder (15); bladder fundus (269); bladder wall (48); bladder mucosa (10); outer layer of bladder (79); bladder neck (197)
